Organism: Homo sapiens
Source: Harmonizome dataset HuBMAP ASCT+B Annotations
Set type: cell type
Association: gene-cell type associations from curated genetic association studies
Measurement: association by various assays and literature curation

Genes (11):
PTCRA, CD7, CD44, CD5, TCF7, SPI1, CD3E, CD34, GATA3, MME, BCL11B

Gene set: Thoracic thymus_CT1_double negative thymocyte 2
Link: http://purl.obolibrary.org/obo/CL_0009081
